regulation of inflammatory response
Danio rerio, Gene Ontology annotations

Any process that modulates the frequency, rate or extent of the inflammatory response, the immediate defensive reaction (by vertebrate tissue) to infection or injury caused by chemical or physical agents.

Identifier: GO:0050727
Parent terms: is a regulation of defense response; is a regulation of response to external stimulus
Regulates: regulates inflammatory response
Child terms with annotated genes: regulation of chronic inflammatory response (2); negative regulation of inflammatory response (18); positive regulation of inflammatory response (10); regulation of inflammatory response to wounding (2); regulation of neuroinflammatory response (2)
Aspect: biological process
Evidence codes: IBA biological aspect of ancestor; IEA electronic annotation; IGI genetic interaction; IMP mutant phenotype; ISS sequence or structural similarity

Genes annotated directly (15):
- bcl3 (BCL3 transcription coactivator): acts upstream of or within, IMP PMID:41439955
- spata2 (spermatogenesis associated 2): involved in, ISS; IBA
- uba1 (ubiquitin-like modifier activating enzyme 1): acts upstream of or within, IMP PMID:33108101
- cln8 (CLN8 transmembrane ER and ERGIC protein): acts upstream of or within, IMP PMID:38763444
- setd6 (SET domain containing 6, protein lysine methyltransferase): involved in, ISS
- gpsm3 (G protein signaling modulator 3): involved in, IEA
- atm (ATM serine/threonine kinase): acts upstream of or within, IMP PMID:35203601
- dpp9 (dipeptidyl peptidase 9): acts upstream of or within, IGI with ZFIN:ZDB-GENO-230519-3 PMID:36112693; IMP PMID:36112693
- ufl1 (UFM1-specific ligase 1): involved in, ISS
- brd4 (bromodomain containing 4): involved in, ISS
- galnt3 (UDP-N-acetyl-alpha-D-galactosamine:polypeptide N-acetylgalactosaminyltransferase 3 (GalNAc-T3)): acts upstream of or within, IMP PMID:40306380
- spint1a (serine peptidase inhibitor, Kunitz type 1 a): involved in, IMP PMID:31519199
- cnbpa (CCHC-type zinc finger, nucleic acid binding protein a): acts upstream of or within, IMP PMID:28168305
- pycard (PYD and CARD domain containing): acts upstream of or within, IGI with ZFIN:ZDB-GENO-230519-3 PMID:36112693; IMP PMID:36112693
- zmp:0000000936 (zmp:0000000936): acts upstream of or within, IMP PMID:36389773

Genes annotated directly: involved in, IBA (4):
sema7a, si:dkey-222h21.12, ggt1a, ahsga

Further genes annotated to more specific terms (31):
acod1, atp5if1a, caspa, caspb, cxcl8a, extl3, fem1a, fndc4a, fndc4b, fxr1, hmox1a, il10, il16, metrnla, ninj1, nlrc3l, nlrp1, nr1h3, nr1h5, ptger4b, si:ch211-170d8.8, si:ch211-214p13.9, si:dkey-92i15.4, tmsb, tnfaip3,
tnfaip6, tnfaip8l2a, tnfaip8l2b, ttc1, uacaa, zdhhc9
